Gene set: LINC01868
Species: Homo sapiens
Database: Enrichr library lncHUB lncRNA Co-Expression
Set type: genes whose expression correlates most with the named gene across public RNA-seq samples
Resource: https://amp.pharm.mssm.edu/lnchub/

Genes (100):
ZP4, PXT1, CRYBB2, CATSPERQ, C19orf18, FDX1, GNS, PDE2A, SLC20A1, TBC1D3H, MINAR1, SCNN1D, SRPRA, TAAR2, PLBD2, TINAGL1, DIS3L2, IGFL2, OR1Q1, MICALL2, OR1L1, TBC1D3, CYP11A1, GARIN5B, GPR50,
MVK, IFT122, SPATA31D4, OR5D13, TNFAIP2, SCARB1, CILP, LRRC15, IGHMBP2, HAPLN1, H2BC18, IFNA2, PLOD3, COL22A1, SLC61A1, FTSJ3, TNFRSF10B, OR2B2, SUN5, COL19A1, H2AC20, NR5A1, AMHR2, PRRX2, OR9I1,
LDLR, OR1A2, RELB, NPAS2, TBC1D3F, OR10A7, PLXNA1, FABP3, TBC1D3D, GRAMD1B, TBC1D3K, SPATA31D3, LIPI, CYP21A2, C2CD2, TRPV4, NFKB2, FRMD4A, TBC1D3I, NSDHL, BCO2, LAMC1, ASB4, RANBP17, TBC1D3G,
CST9L, NXPH1, UBE2M, SPIB, GDNF, HMGCR, OR1N1, OTULIN, TVP23C, SLC12A7, SHOC1, CIB4, H2AL3, HMGCS1, TBC1D3E, SLC2A6, TIRAP, MRPL21, ITGA10, SPMIP5, H2BC9, KCNK3, FDXR, ZP1, MOB4
